Compounds and their targets, Probes & Drugs
Organism: Homo sapiens
Each line gives the genes, then the name.

P2RX7 (cellular pActivity 7.4) -> PD241866
P2RX7 (cellular pActivity 7.4) -> PD243573
P2RX7 (cellular pActivity 7.41) -> PD241983
P2RX7 (cellular pActivity 7.46) -> PD242047
P2RX7 (cellular pActivity 7.47) -> PD241708
P2RX7 (cellular pActivity 7.47) -> PD243026
P2RX7 (cellular pActivity 7.48) -> PD242839
P2RX7 (cellular pActivity 7.73) -> PD242848
P2RX7 (cellular pActivity 7.93) -> PD241799
P2RX7 (cellular pActivity 7.94) -> PD241824
P2RX7 (cellular pActivity 7.99) -> PD243370
P2RX7 (cellular pActivity 8.0) -> PD241722
P2RX7 (cellular pActivity 8.03) -> (Rac)-EVT-401
P2RX7 (cellular pActivity 8.28) -> PD243096
P2RX7 (negative allosteric modulator; cellular pActivity 6.56) -> PSFL1911
P2RY1 (agonist; biochemical pActivity 5.3) -> Ap5a
P2RY1 (agonist; biochemical pActivity 7.22; cellular pActivity 7.22) -> Bis(Adenosine)-5'-Triphosphate
P2RY1 (agonist; biochemical pActivity 8.15) -> PD133927
P2RY1 (agonist; biochemical pActivity 9.4) -> MRS2365
P2RY1 (antagonist; biochemical pActivity 5.6) -> Adenosine 3',5'-diphosphate
P2RY1 (antagonist; biochemical pActivity 5.6; cellular pActivity 6.11); P2RY2 (biochemical pActivity 5.64) -> PD050591
P2RY1 (antagonist; biochemical pActivity 5.8); PANE (biochemical pActivity 4.0) -> Adenosine-2'-5'-Diphosphate
P2RY1 (antagonist; biochemical pActivity 6.85; cellular pActivity 6.52) -> GlaxoSmithKline compound 5h
P2RY1 (antagonist; biochemical pActivity 6.9) -> MRS2950
P2RY1 (antagonist; biochemical pActivity 7.1; cellular pActivity 6.66) -> MRS2496
P2RY1 (antagonist; biochemical pActivity 7.2) -> GlaxoSmithKline compound 6i
P2RY1 (antagonist; biochemical pActivity 7.3) -> PMID18445527C11
P2RY1 (antagonist; biochemical pActivity 7.5) -> MRS2298
P2RY1 (antagonist; biochemical pActivity 8.0) -> MRS2279
P2RY1 (antagonist; biochemical pActivity 8.0) -> PMID18445527C67
P2RY1 (antagonist; biochemical pActivity 8.2; cellular pActivity 8.15) -> BMS compound 4c
P2RY1 (antagonist; biochemical pActivity 9.1; cellular pActivity 9.1) -> MRS2500
P2RY1 (biochemical pActivity 5.31) -> PD178883
P2RY1 (biochemical pActivity 6.18); P2RY13 (biochemical pActivity 6.18); PLA2G2A (biochemical pActivity 6.3) -> MRS2603
P2RY1 (biochemical pActivity 7.28; cellular pActivity 8.6) -> MRS 2279
P2RY1 (biochemical pActivity 7.75; cellular pActivity 7.75) -> PD243388
P2RY1 (cellular pActivity 7.82) -> PD243705
P2RY1 (partial agonist; biochemical pActivity 7.7) -> DATPALPHAS
P2RY11 (agonist); TRPM2 (agonist) -> NAADP
P2RY11 (agonist; biochemical pActivity 4.9); POL (biochemical pActivity 5.34); P2RY1 (biochemical pActivity 4.72) -> dATP
